Life stage: 337 min post first-cleavage Ce
Species: Caenorhabditis elegans
Database: WormBase development annotations
Description: The time period encompassing the 337th minute post first cleavage at 20 Centigrade with respect to Sulston's lineage tree.
Identifier: WBls:0000448
Parent terms: is a occurrent; is a C. elegans life stage occurring during enclosing embryo; part of enclosing embryo Ce

Genes expressed at this stage: WBPaper00040986 (57):
F21D5.9 nhr-68 dhhc-10 C50F7.5 rbm-26 nfyb-1 glp-1 tps-2 elt-6 eor-1 dsl-1 attf-4 tbx-8 lin-39 ceh-43 egl-27 nhr-69 pgp-3 mab-5 ceh-41 alr-1 ceh-21 cdc-5L saeg-2 myrf-2
ceh-6 cnd-1 swsn-7 nhr-25 pha-4 madf-10 cep-1 ges-1 gadr-1 nhr-23 lin-26 mnm-2 zip-8 elt-1 egl-5 die-1 pal-1 ceh-16 C25D7.10 nhr-49 ttx-3 sdz-28 ama-1 moe-3 fkh-4
rad-54.L2 R144.3 unc-130 sup-37 lsy-27 lin-32 nhr-171
